TBCE (Homo sapiens): relations recorded in curated interaction databases

TBCE interacts with ACTB (BioGRID) [PMID 34079125]; AHCY (BioGRID) [PMID 22863883]; AKT1 (BioGRID) [PMID 34941261]; ANKRD39 (BioGRID) [PMID 33961781]; APEX1 (BioGRID) [PMID 28986522]; ARF6 (BioGRID) [PMID 26344197]; ARL2 (BioGRID) [PMID 35831314]; ASF1A (BioGRID) [PMID 34079125]; BAG2 (BioGRID) [PMID 33961781]; BHMT2 (IntAct/BioGRID) [PMID 26186194, 28514442, 33961781]; BICD2 (BioGRID) [PMID 28718761]; CENPM (BioGRID) [PMID 33961781]; CEP19 (IntAct/BioGRID) [PMID 26638075]; CFTR (IntAct) [PMID 36012204]; CLCC1 (IntAct/BioGRID) [PMID 28514442, 33961781]; CYP1A1 (IntAct/BioGRID) [PMID 28514442, 33961781]; DGLUCY (BioGRID) [PMID 35831314]; DIRAS1 (BioGRID) [PMID 33961781]; DNAJB3 (BioGRID) [PMID 33961781]; DNAJC13 (IntAct/BioGRID) [PMID 27173435]; EDRF1 (IntAct/BioGRID) [PMID 27173435]; FBXO32 (BioGRID) [PMID 33462405]; FGB (BioGRID) [PMID 33961781]; FYB2 (IntAct/BioGRID) [PMID 27173435]; GNPDA1 (BioGRID) [PMID 22863883].
TBCE interacts with HLA-B (IntAct) [PMID 17353931]; HSPA1A (BioGRID) [PMID 33961781]; HSPA1B (BioGRID) [PMID 33961781]; HSPA7 (BioGRID) [PMID 33961781]; HSPA8 (IntAct/BioGRID) [PMID 28514442, 33961781]; IFT20 (BioGRID) [PMID 33961781]; IGF1R (IntAct/BioGRID) [PMID 35384245]; IRF2BP1 (IntAct/BioGRID) [PMID 27173435]; LRRK2 (IntAct) [PMID 31046837]; MAPT (IntAct) [PMID 35063084]; MAX (BIND) [PMID 12808131]; MLF1 (IntAct/BioGRID) [PMID 27173435]; NFKBIA (IntAct/BioGRID) [PMID 26186194, 28514442, 33961781]; NMT1 (IntAct/BioGRID) [PMID 27173435]; NTRK1 (BioGRID) [PMID 25921289]; OGFOD1 (BioGRID) [PMID 22863883]; OGT (BioGRID) [PMID 32994395]; PRKN (BioGRID) [PMID 35256949, 35509820]; PYGL (BioGRID) [PMID 22863883]; QKI (BioGRID) [PMID 33961781]; RAD23A (BioGRID) [PMID 22863883]; RNF7 (BioGRID) [PMID 33961781]; RPL35A (BioGRID) [PMID 33961781]; SERBP1 (IntAct/BioGRID) [PMID 28514442, 33961781]; SFTA2 (IntAct/BioGRID) [PMID 28514442, 33961781].
TBCE interacts with TAF1 (BIND) [PMID 12808131]; TBCB (BioGRID) [PMID 35831314]; TBCC (HPRD) [PMID 8706133]; TBCD (BioGRID/HPRD) [PMID 8706133, 9265649, 35831314]; TMEM263 (BioGRID) [PMID 33961781]; TRIM11 (IntAct/BioGRID) [PMID 28514442, 33961781]; TRIM67 (BioGRID) [PMID 36215168]; TRNT1 (BioGRID) [PMID 22863883]; TUBA4A (HPRD) [PMID 9265649]; TUBB (BioGRID/HPRD) [PMID 8706133, 34079125, 35831314]; TUBB4B (BioGRID) [PMID 35271311]; ZFC3H1 (IntAct/BioGRID) [PMID 28514442, 33961781]; ZRANB1 (BioGRID) [PMID 35944360].
TBCE is in a complex with ARL2 (CORUM) [PMID 28126905]; TBCB (CORUM) [PMID 28126905]; TBCD (CORUM) [PMID 28126905]; TUBA1A (CORUM) [PMID 28126905]; TUBB (CORUM) [PMID 28126905].